Organism: Homo sapiens
Source: Harmonizome dataset GeneRIF Biological Term Annotations
Set type: biological term
Association: gene-biological term associations from literature-supported statements describing functions of genes
Measurement: association by literature curation

Genes (8):
CACNA1B GABBR1 GABBR2 GNB1 GNG2 RASD2 RIMS1 TREX1

Gene set: cav22
